# FH2 actin bd

Organism: Homo sapiens
Source: Enrichr library Pfam InterPro Domains
Set type: genes whose proteins contain a domain or belong to a family
Resource: ftp://ftp.ebi.ac.uk/pub/databases/interpro/

Genes (12):
DAAM1, DAAM2, DIAPH2, FHDC1, FHOD1, FHOD3, FMN2, FMNL1, FMNL2, FMNL3, INF2, IPR015425
